# Hic1 (hypermethylated in cancer 1)

Organism: Mus musculus
Source: TFLink, small-scale evidence

Targets (2):
- Atoh1 (atonal bHLH transcription factor 1): inferred by curator [TRRUST]; PMID 29087512, 18347096
- Efna1 (ephrin A1): inferred by curator [TRRUST]; PMID 20154726, 29087512
